# medium-chain fatty acid catabolic process

Organism: Homo sapiens
Source: Gene Ontology annotations
Aspect: biological process
Evidence codes: IBA biological aspect of ancestor; IDA direct assay; IEA electronic annotation

The chemical reactions and pathways resulting in the breakdown of a medium-chain fatty acid. A medium-chain fatty acid has an aliphatic tail containing 6 to 12 carbons.

Genes annotated directly (4):
- ABHD3 (abhydrolase domain containing 3, phospholipase): involved in, IBA
- ACADM (acyl-CoA dehydrogenase medium chain): involved in, IDA PMID:1970566; IBA; IEA
- ABHD2 (abhydrolase domain containing 2, acylglycerol lipase): involved in, IBA
- ABHD1 (abhydrolase domain containing 1): involved in, IBA

Identifier: GO:0051793
Synonyms: medium chain fatty acid catabolic process; medium chain fatty acid catabolism; medium-chain fatty acid breakdown; medium-chain fatty acid catabolism; medium-chain fatty acid degradation
Parent terms: is a fatty acid catabolic process; is a medium-chain fatty acid metabolic process
